pyrimidine deoxyribonucleotides de novo biosynthesis I
Mus musculus, MouseCyc, ConsensusPathDB

Genes (14):
Nme4, Nme7, Nme3, Rrm2b, Rp2, Dtymk, Nme1, Rrm1, Nme5, Rrm2, Tyms, Dut, Nme2, Nme6
